Organism: Homo sapiens
Source: miEAA, miRPathDB GO Biological process mature

microRNAs (57):
- hsa-let-7c-3p
- hsa-miR-1-3p
- hsa-miR-101-3p
- hsa-miR-1181
- hsa-miR-125a-5p
- hsa-miR-125b-5p
- hsa-miR-126-3p
- hsa-miR-128-1-5p
- hsa-miR-130a-3p
- hsa-miR-130b-3p
- hsa-miR-133b
- hsa-miR-135a-5p
- hsa-miR-138-5p
- hsa-miR-144-3p
- hsa-miR-145-5p
- hsa-miR-146a-5p
- hsa-miR-1471
- hsa-miR-155-5p
- hsa-miR-181a-5p
- hsa-miR-199a-5p
- hsa-miR-200a-3p
- hsa-miR-200b-3p
- hsa-miR-200c-3p
- hsa-miR-203a-3p
- hsa-miR-205-5p
- hsa-miR-206
- hsa-miR-21-5p
- hsa-miR-218-5p
- hsa-miR-22-3p
- hsa-miR-221-3p
- hsa-miR-223-3p
- hsa-miR-224-5p
- hsa-miR-2277-5p
- hsa-miR-23a-3p
- hsa-miR-27a-3p
- hsa-miR-29a-3p
- hsa-miR-29c-3p
- hsa-miR-301b-3p
- hsa-miR-31-5p
- hsa-miR-326
- hsa-miR-331-3p
- hsa-miR-33b-5p
- hsa-miR-34a-5p
- hsa-miR-34b-5p
- hsa-miR-429
- hsa-miR-4467
- hsa-miR-448
- hsa-miR-494-3p
- hsa-miR-518c-3p
- hsa-miR-663a
- hsa-miR-6740-5p
- hsa-miR-6806-5p
- hsa-miR-6872-5p
- hsa-miR-708-5p
- hsa-miR-744-5p
- hsa-miR-9-3p
- hsa-miR-9-5p

microRNA set: brain development
